microRNA set: MORC1
Species: Homo sapiens
Database: miEAA, miRTarBase mature

microRNAs (27):
- hsa-miR-106a-5p
- hsa-miR-106b-5p
- hsa-miR-1305
- hsa-miR-17-5p
- hsa-miR-20a-5p
- hsa-miR-20b-5p
- hsa-miR-302a-3p
- hsa-miR-302b-3p
- hsa-miR-302c-3p
- hsa-miR-302d-3p
- hsa-miR-302e
- hsa-miR-335-3p
- hsa-miR-372-3p
- hsa-miR-373-3p
- hsa-miR-3973
- hsa-miR-4423-3p
- hsa-miR-519d-3p
- hsa-miR-520a-3p
- hsa-miR-520b-3p
- hsa-miR-520c-3p
- hsa-miR-520d-3p
- hsa-miR-520e-3p
- hsa-miR-520g-3p
- hsa-miR-520h
- hsa-miR-526b-3p
- hsa-miR-607
- hsa-miR-93-5p
